# termination of mitochondrial transcription

Organism: Homo sapiens
Source: Gene Ontology annotations
Aspect: biological process
Evidence codes: IBA biological aspect of ancestor; IDA direct assay; TAS traceable author statement

A transcription termination process that completes the production of a primary mitochondrial transcript.

Genes annotated directly (2):
- MTERF2 (mitochondrial transcription termination factor 2): involved in, IBA
- MTERF1 (mitochondrial transcription termination factor 1): involved in, IDA PMID:20550934; TAS PMID:9118945; IBA

Identifier: GO:0006393
Synonyms: mitochondrial transcription termination; RNA transcription termination from mitochondrial promoter
Parent terms: is a mitochondrial RNA metabolic process; is a DNA-templated transcription termination; part of mitochondrial transcription
